11237719-Table1b
Homo sapiens, Harmonizome dataset GeneSigDB Published Gene Signatures

Study: PMID:11237719
Link: http://genesigdb.org/genesigdb/signaturedetail.jsp?signatureId=11237719-Table1b
Set type: PubMedID
Association: gene-PubMedID associations by PubMedID of publication reporting gene signature
Measurement: association by data aggregation

Genes (15):
ATP5F1C COX11 CYP1A2 EIF4A3 HGD IL2RG MSMO1 PPT1 PSMC2 PSMD6 R3HDM1 SMARCC1 STIM1 UPK2 YWHAE
